GeDiPNet 2023
Organism: Homo sapiens
Source: Enrichr
Each entry lists genes associated with a disease.

MYH3, TNNT3, TPM2, TNNI2, NALCN, MYBPC1 (Digitotalar Dysmorphism)
CYP17A1, GRIA3, GRIA1, CYP2D6, PRL, GRIK2 (Hypoactive Sexual Desire Disorder)
LHCGR, AKR1C2, HSD17B3, AKR1C1, AKR1C3 (Hermaphroditism)
BBS10, ATD, TMEM256, TMEM256-PLSCR3, TSLIG3C, IFT80 (Asphyxiating Thoracic Dystrophy)
KRT1, KRT16, TRPV3, AQP5, KRT6C (Nonepidermolytic Palmoplantar Keratoderma)
SLC9A6, SPR, HGD, NLRP3, LRP4, SOST (Congenital Anomaly Of Nose)
MT-TL1, MT-ATP8, RRM2B, PTPN11, TTN, TTN-AS1 (Complete Atrioventricular Block)
ATOH7, FOXE3, PXDN, CPAMD8, PTCH1, CYP1B1, PITX3, CYP1B1-AS1 (Segment Dysgenesis)
MYBPC3, TNNT2, MYL2, TPM1, TNNI3, MYH6, MYH7 (Obstructive Asymmetric Septal Hypertrophy)
CCDC88C, THAS, CCND2, SIN3A, HYDIN, CRPPA, IFT122, MAGEL2 (Obstructive Hydrocephalus)
IDH1, HEY1, GDNF, IDH2, DTX1, GFOD3P, HES1 (Oligodendroblastoma)
MBTPS2, ATXN2, COQ2, ATXN7, ERCC6, TTC19, ATXN1 (Olivopontocerebellar Atrophies)
KCNMA1-AS1, ATP13A2, KCNC3, KCNMA1, TWNK, POLG, ATXN1 (Upgaze Palsy)
NCOA3, BAP1, MMP2, PLAU, PLOD2, MMP9, TGFBR2, PTGS2 (Malignant Bone Neoplasm)
COA5, SCO2, SCO1, COX15, COA6 (Fatal Cytochrome C Oxidase Deficiency)
MECP2, RPGRIP1, PEX5, CACNA1A, PEX1, PIGN, MRE11, TTBK2 (Vertical Nystagmus)
NUP205, NUP93, TBC1D8B, SGPL1, NUP85, NUP133, NUP160, COQ6 (Steroid Resistant Nephrotic Syndrome)
JAG2, VEGFD, TSC2, TSC1, HES1 (Lymphangiomyomatosis)
SF3B4, PRRX1, SETBP1, NEK1, GLI3 (Hypoplasia Of The Epiglottis)
GCSH, GLDC, GLYCTK, GLRX5, AMT, IRF6 (Nonketotic Hyperglycinemia)
PPP1R1B, OPRM1, HTR2A, DRD2, CP, PDYN (Oral Dyskinesia)
CYP17A1, GRIA3, GRIA1, CYP2D6, PRL, GRIK2 (Orgasmic Disorder)
PSMC3IP, NUP107, SOHLH1, MCM9, MRPS22, ESR2, BMP15 (Ovarian Dysgenesis)
DDOST, TUBB2B, VPS11, MAGEL2, FOXP2 (Oromotor Apraxia)
SALL1, IGF2, HPSE2, H19, DACT1 (Congenital Malformation Of The Urinary System)
CA2, WDR72, ATP6V0A4, SLC4A1, GATA3, SLC4A4, ATP6V1B1 (Distal Renal Tubular Acidosis)
MYH2, CLTA, MYHAS, GNE, SQSTM1 (Inclusion Body Myopathy)
EIF2B5, EIF2B4, AARS2, EIF2B3, EIF2B2, EIF2B1 (Ovarioleukodystrophy)
COX7B, NDUFB11, SRY, RSPO1, HCCS, WNT4 (Ovotestis)
RPGRIP1, CRB1, IMPDH1, NMNAT1, CRX, LRAT, RPE65, SPATA7 (Dysgenesis Neuroepithelialis Retinae)
SON, SPECC1L, FOXF1, INTU, RFX6 (Agenesis Of Gallbladder)
KRT6A, KRT17, KRT16, KRT10, KRT6B (Pachyonychia Congenita)
TPH1, MAOA, DTNBP1, HTR2A, SLC6A3, SLC18A2 (Mental Depression With Psychotic Features)
TGFB1, GUCY2C, FCGR2A, TRIP12, PLBD1-AS1, CFTR (Meconium Ileus)
PRSS2, PRSS1, SPINK1, CTRC, CFTR (Pancreatic Pseudocyst)
STXBP1, GABRA1, SCN9A, SCN1A, PCDH19, SCN2A, SCN1B, GABRG2 (Dravet Syndrome)
TMEM127, VHL, SDHD, SDHB, SDHC, TP53 (Paraganglioma And Gastric Stromal Sarcoma)
RET, CDKN2C, CDKN1B, CDKN1A, CDKN2B, MEN1 (Parathyroid Hyperplasia)
GSN, TF, C1R, AOC3, F2, C3 (Paratuberculosis)
ERCC1, ERCC5, ERCC2, ERCC6, BIVM-ERCC5 (Cerebrooculofacioskeletal Syndrome)
